Kinase: TLK2 (tousled like kinase 2)
Organism: Homo sapiens
Source: PTMsigDB
Category: kinase substrate sites from in vitro kinase-to-phosphosite screens

Substrates and sites (105):
- SRRM2 (serine/arginine repetitive matrix 2): S2459
- SDE2 (spliceosome associated SDE2): S202
- NOP58 (NOP58 ribonucleoprotein): S434
- AKAP12 (A-kinase anchoring protein 12): S493; T492
- TOP1 (DNA topoisomerase I): S10
- DEK (DEK proto-oncogene): S197; S272
- PTGES3 (prostaglandin E synthase 3): S118
- PRRC2C (proline rich coiled-coil 2C): S799; S1248; S1249
- PDXDC1 (pyridoxal dependent decarboxylase domain containing 1): S688
- ATXN2L (ataxin 2 like): S563
- LIMCH1 (LIM and calponin homology domains 1): S45
- LSR (lipolysis stimulated lipoprotein receptor): S384
- MDC1 (mediator of DNA damage checkpoint 1): S498; S763
- DHX16 (DEAH-box helicase 16): S106
- RPS28 (ribosomal protein S28): S39
- RIF1 (replication timing regulatory factor 1): T1806
- RPS26 (ribosomal protein S26): S57
- ARFGAP1 (ARF GTPase activating protein 1): S174
- ARFGAP3 (ARF GTPase activating protein 3): S330
- SAFB2 (scaffold attachment factor B2): S207
- RCN1 (reticulocalbin 1): S158; T185
- NACA (nascent polypeptide associated complex subunit alpha): S132
- HSPA5 (heat shock protein family A (Hsp70) member 5): T648
- CNOT12 (CCR4-NOT transcription complex subunit 12): S1328; S1054
- SART1 (spliceosome associated factor 1, recruiter of U4/U6.U5 tri-snRNP): T430
- MATR3 (matrin 3): S206; T239
- INF2 (inverted formin 2): S1188
- PYM1 (PYM1 exon junction complex associated factor): T121
- SP1 (Sp1 transcription factor): S7
- GPS1 (G protein pathway suppressor 1): S481
- BRCA1 (BRCA1 DNA repair associated): S1224
- MAPK1IP1L (mitogen-activated protein kinase 1 interacting protein 1 like): S6
- TUBB (tubulin beta class I): T55
- ANXA2 (annexin A2): S127
- TDP2 (tyrosyl-DNA phosphodiesterase 2): T92
- SHCBP1 (SHC binding and spindle associated 1): S42
- LMO7 (LIM domain 7): S843
- CEP170 (centrosomal protein 170): S886
- ESF1 (ESF1 nucleolar pre-rRNA processing protein): S79
- THRAP3 (thyroid hormone receptor associated protein 3): S234
- MYL6 (myosin light chain 6): S135
- ESYT1 (extended synaptotagmin 1): S1086
- RNF20 (ring finger protein 20): S138
- CHMP4B (charged multivesicular body protein 4B): T101
- SNRNP70 (small nuclear ribonucleoprotein U1 subunit 70): S410
- TLK2 (tousled like kinase 2): S134; S111; S115; S117; T309
- J3QS44: S64
- MYH9 (myosin heavy chain 9): S1915; T1151
- EIF2S2 (eukaryotic translation initiation factor 2 subunit beta): T31; T33; T36
- DPF2 (double PHD fingers 2): S142
- MARCKSL1 (MARCKS like 1): S135
- RANBP3 (RAN binding protein 3): T295
- CCDC12 (coiled-coil domain containing 12): S149
- ANXA5 (annexin A5): S37
- HBS1L (HBS1 like translational GTPase): S67
- CLTA (clathrin light chain A): S123
- TACC1 (transforming acidic coiled-coil containing protein 1): T275
- MCM3 (minichromosome maintenance complex component 3): S704
- RIOK2 (RIO kinase 2): S385
- EIF4EBP1 (eukaryotic translation initiation factor 4E binding protein 1): S112
- SMARCAD1 (SNF2 related chromatin remodeling ATPase with DExD box 1): S239
- FUS (FUS DNA/RNA binding protein): S461
- NPM1 (nucleophosmin 1): S4
- INO80B (INO80 complex subunit B): S127
- UPF1 (UPF1 RNA helicase and ATPase): S1096
- EPRS1 (glutamyl-prolyl-tRNA synthetase 1): T745
- P4HTM (prolyl 4-hydroxylase, transmembrane): S485
- ARHGAP18 (Rho GTPase activating protein 18): S209
- TRIM28 (tripartite motif containing 28): S501; T498
- POLD1 (DNA polymerase delta 1, catalytic subunit): S1042
- MAP4 (microtubule associated protein 4): S1151
- PODXL2 (podocalyxin like 2): T527
- LMNA (lamin A/C): S463
- TRMT112 (tRNA methyltransferase activator subunit 11-2): T118
- TIMM44 (translocase of inner mitochondrial membrane 44): S193
- HSPA4 (heat shock protein family A (Hsp70) member 4): S414
- TUBB4B (tubulin beta 4B class IVb): T55
- ALDOA (aldolase, fructose-bisphosphate A): S354
- TP53BP1 (tumor protein p53 binding protein 1): S523
- KRI1 (KRI1 homolog): S171
- HNRNPDL (heterogeneous nuclear ribonucleoprotein D like): S8
- ARHGDIA (Rho GDP dissociation inhibitor alpha): S24
- VIM (vimentin): S459; T449
- CIAO2B (cytosolic iron-sulfur assembly component 2B): S40
- EEF1D (eukaryotic translation elongation factor 1 delta): S37; S37
- NOLC1 (nucleolar and coiled-body phosphoprotein 1): S638; S644
- TBC1D4 (TBC1 domain family member 4): S304
- ABCF1 (ATP binding cassette subfamily F member 1): S595; T21
- SQSTM1 (sequestosome 1): T339
- RIOK1 (RIO kinase 1): S21
- CIAPIN1 (cytokine induced apoptosis inhibitor 1): S294
- TXNDC17 (thioredoxin domain containing 17): S8
- RBMX (RNA binding motif protein X-linked): S310
- CCT2 (chaperonin containing TCP1 subunit 2): T474
- SRFBP1 (serum response factor binding protein 1): S279
- GTF2F1 (general transcription factor IIF subunit 1): S217
- CDV3 (CDV3 homolog): S8; T4
- UBXN7 (UBX domain protein 7): S288
- RRBP1 (ribosome binding protein 1): T1306
- ARHGEF2 (Rho/Rac guanine nucleotide exchange factor 2): S948
- KDM3B (lysine demethylase 3B): S320
- SPTBN1 (spectrin beta, non-erythrocytic 1): S2115
- RCN2 (reticulocalbin 2): T137
- RPS17 (ribosomal protein S17): T102
- XPO1 (exportin 1): T1030
